GO term: ribbon synapse
Species: Rattus norvegicus
Database: Gene Ontology annotations
Description: Type of synapse characterized by an electron-dense ribbon, lamella (bar) or spherical body in the presynaptic process cytoplasm.
Identifier: GO:0097470
Synonyms: synapsis fasciolaris
Parent terms: is a synapse
Child terms with annotated genes: cochlear hair cell ribbon synapse (7); photoreceptor ribbon synapse (19)
Aspect: cellular component
Evidence codes: IDA direct assay; IEA electronic annotation; ISO sequence orthology

Genes annotated directly (8):
- Bsn (bassoon (presynaptic cytomatrix protein)): located in, IDA PMID:11596050; IEA
- Ctbp2 (C-terminal binding protein 2): located in, IEA; ISO
- Diaph3 (diaphanous-related formin 3): is active in, ISO
- Kif3a (kinesin family member 3a): located in, IDA PMID:18523806
- Nlgn2 (neuroligin 2): located in, IDA PMID:19859968
- Nphp4 (nephrocystin 4): located in, IEA; ISO
- Pclo (piccolo (presynaptic cytomatrix protein)): located in, IDA PMID:21712437; IEA
- Rapgef3 (Rap guanine nucleotide exchange factor 3): located in, IDA PMID:19883736

Genes annotated directly: located in, ISO (4):
Atp2a2, Snap25, Stx3, Unc13b

Further genes annotated to more specific terms (23):
- Amph (amphiphysin)
- Arfgap3 (ARF GTPase activating protein 3)
- Atp2b1 (ATPase plasma membrane Ca2+ transporting 1)
- Atp2b2 (ATPase plasma membrane Ca2+ transporting 2)
- Cacna1d (calcium voltage-gated channel subunit alpha1 D)
- Cacnb2 (calcium voltage-gated channel auxiliary subunit beta 2)
- Camk2d (calcium/calmodulin-dependent protein kinase II delta)
- Cdh23 (cadherin-related 23)
- Cltc (clathrin heavy chain)
- Cplx3 (complexin 3)
- Dag1 (dystroglycan 1)
- Dnm1 (dynamin 1)
- Egflam (EGF-like, fibronectin type III and laminin G domains)
- Grik3 (glutamate ionotropic receptor kainate type subunit 3)
- Haus8l2 (HAUS augmin-like complex, subunit 8 like 2)
- Hspa8 (heat shock protein family A (Hsp70) member 8)
- Iqsec2 (IQ motif and Sec7 domain ArfGEF 2)
- Lrrtm4 (leucine rich repeat transmembrane neuronal 4)
- Myo6 (myosin VI)
- Otof (otoferlin)
- Pacsin1 (protein kinase C and casein kinase substrate in neurons 1)
- Rims2 (regulating synaptic membrane exocytosis 2)
- Sh3gl2 (SH3 domain containing GRB2 like 2, endophilin A1)
